# QRICH1

Organism: Homo sapiens
Source: miEAA, NPInter mature

microRNAs (77):
- hsa-miR-1193
- hsa-miR-1231
- hsa-miR-1236-3p
- hsa-miR-124-3p
- hsa-miR-1258
- hsa-miR-129-1-3p
- hsa-miR-129-2-3p
- hsa-miR-1295a
- hsa-miR-136-3p
- hsa-miR-141-3p
- hsa-miR-142-3p
- hsa-miR-148a-3p
- hsa-miR-149-3p
- hsa-miR-154-3p
- hsa-miR-15a-3p
- hsa-miR-15b-3p
- hsa-miR-15b-5p
- hsa-miR-186-3p
- hsa-miR-1972
- hsa-miR-205-5p
- hsa-miR-2054
- hsa-miR-2114-3p
- hsa-miR-2115-3p
- hsa-miR-219a-1-3p
- hsa-miR-219a-2-3p
- hsa-miR-22-3p
- hsa-miR-223-3p
- hsa-miR-224-3p
- hsa-miR-27a-3p
- hsa-miR-27b-3p
- hsa-miR-300
- hsa-miR-302b-3p
- hsa-miR-302d-3p
- hsa-miR-3065-3p
- hsa-miR-3121-3p
- hsa-miR-3142
- hsa-miR-3146
- hsa-miR-3157-5p
- hsa-miR-3163
- hsa-miR-3167
- hsa-miR-3173-3p
- hsa-miR-340-3p
- hsa-miR-380-3p
- hsa-miR-381-3p
- hsa-miR-425-3p
- hsa-miR-4253
- hsa-miR-4266
- hsa-miR-4269
- hsa-miR-4288
- hsa-miR-4304
- hsa-miR-4328
- hsa-miR-455-3p
- hsa-miR-487a-3p
- hsa-miR-495-3p
- hsa-miR-506-3p
- hsa-miR-511-5p
- hsa-miR-539-5p
- hsa-miR-548s
- hsa-miR-551b-3p
- hsa-miR-561-3p
- hsa-miR-573
- hsa-miR-574-3p
- hsa-miR-587
- hsa-miR-590-3p
- hsa-miR-597-5p
- hsa-miR-609
- hsa-miR-610
- hsa-miR-632
- hsa-miR-633
- hsa-miR-654-3p
- hsa-miR-668-3p
- hsa-miR-7-1-3p
- hsa-miR-7-2-3p
- hsa-miR-876-5p
- hsa-miR-885-3p
- hsa-miR-891b
- hsa-miR-96-3p
